Organism: Candida dubliniensis CD36
Source: Gene Ontology annotations
Aspect: biological process
Evidence codes: IEA electronic annotation

Genes annotated directly (1):
- YNK1 (nucleoside diphosphate kinase): acts upstream of or within, IEA

GO term: UTP biosynthetic process
The chemical reactions and pathways resulting in the formation of UTP, uridine (5'-)triphosphate.
Identifier: GO:0006228
Synonyms: UTP anabolism; UTP biosynthesis; UTP formation; UTP synthesis
Parent terms: is a nucleoside triphosphate biosynthetic process; is a pyrimidine ribonucleoside triphosphate biosynthetic process; is a pyrimidine ribonucleotide biosynthetic process; is a UTP metabolic process
